positive regulation of protein ubiquitination (GO:0031398)
Rattus norvegicus, miEAA, GO Annotations indirect mature

microRNAs (5):
rno-miR-21-5p, rno-let-7d-5p, rno-miR-378a-3p, rno-miR-378a-5p, rno-miR-350
